# MMV007116

Organism: Homo sapiens
Source: Probes & Drugs

Targets (16):
- GABRA1 (gamma-aminobutyric acid type A receptor subunit alpha1): biochemical pActivity 7.7
- GABRA2 (gamma-aminobutyric acid type A receptor subunit alpha2): biochemical pActivity 7.7
- GABRA3 (gamma-aminobutyric acid type A receptor subunit alpha3): biochemical pActivity 7.7
- GABRA4 (gamma-aminobutyric acid type A receptor subunit alpha4): biochemical pActivity 7.7
- GABRA5 (gamma-aminobutyric acid type A receptor subunit alpha5): biochemical pActivity 7.7
- GABRA6 (gamma-aminobutyric acid type A receptor subunit alpha6): biochemical pActivity 7.7
- GABRB1 (gamma-aminobutyric acid type A receptor subunit beta1): biochemical pActivity 7.7
- GABRB2 (gamma-aminobutyric acid type A receptor subunit beta2): biochemical pActivity 7.7
- GABRB3 (gamma-aminobutyric acid type A receptor subunit beta3): biochemical pActivity 7.7
- GABRD (gamma-aminobutyric acid type A receptor subunit delta): biochemical pActivity 7.7
- GABRE (gamma-aminobutyric acid type A receptor subunit epsilon): biochemical pActivity 7.7
- GABRG1 (gamma-aminobutyric acid type A receptor subunit gamma1): biochemical pActivity 7.7
- GABRG2 (gamma-aminobutyric acid type A receptor subunit gamma2): biochemical pActivity 7.7
- GABRG3 (gamma-aminobutyric acid type A receptor subunit gamma3): biochemical pActivity 7.7
- GABRP (gamma-aminobutyric acid type A receptor subunit pi): biochemical pActivity 7.7
- GABRQ (gamma-aminobutyric acid type A receptor subunit theta): biochemical pActivity 7.7
